Organism: Mus musculus
Source: Gene Ontology annotations
Aspect: cellular component
Evidence codes: IBA biological aspect of ancestor; IDA direct assay; IEA electronic annotation; IGI genetic interaction; IMP mutant phenotype; ISO sequence orthology; ISS sequence or structural similarity; TAS traceable author statement

Genes annotated directly (74):
- Actr2 (actin related protein 2): is active in, IBA | located in, IDA (part of oocyte) PMID:21494665
- Add3 (adducin 3): located in, IDA PMID:1864459
- Agtrap (angiotensin II, type I receptor-associated protein): located in, IDA PMID:10358057
- Akt2 (Akt serine/threonine kinase 2): located in, IMP PMID:21907143
- Arhgap32 (Rho GTPase activating protein 32): located in, IDA PMID:12454018; IEA
- Arhgef9 (CDC42 guanine nucleotide exchange factor 9): located in, TAS PMID:11168555; ISO
- Axin1 (axin 1): located in, IDA PMID:10330403
- Cav1 (caveolin 1, caveolae protein): located in, IDA PMID:10631317
- Cd2ap (CD2-associated protein): located in, ISO PMID:17056598
- Cdc42se1 (CDC42 small effector 1): located in, ISS PMID:10910960
- Cnp (2',3'-cyclic nucleotide 3' phosphodiesterase): is active in, ISS; ISO
- Cobl (cordon-bleu WH2 repeat): located in, IDA PMID:21725280; ISO; IEA
- Col10a1 (collagen, type X, alpha 1): located in, IDA (part of chondrocyte) PMID:9008714
- Crip2 (cysteine rich protein 2): located in, IDA PMID:12839623
- Cttn (cortactin): located in, IDA PMID:12913069; IEA; ISO
- Cytip (cytohesin 1 interacting protein): is active in, IBA | located in, ISO; IEA
- Dbnl (drebrin-like): located in, IDA PMID:12913069; IEA
- Dctn1 (dynactin 1): colocalizes with, ISO | located in, ISS; IEA; ISO
- Dvl2 (dishevelled segment polarity protein 2): located in, ISO PMID:10330403
- Eps8 (EGFR pathway substrate 8): located in, IDA PMID:11524436; IDA PMID:23314863; IEA
- Ermn (ermin, ERM-like protein): is active in, IBA | located in, IEA; ISO
- Fam110a (family with sequence similarity 110, member A): located in, IDA PMID:34080749
- Fam110c (family with sequence similarity 110, member C): is active in, IBA | located in, ISS; ISO
- Fga (fibrinogen alpha chain): located in, IDA (part of megakaryocyte; part of bone marrow) PMID:15914557
- Fgb (fibrinogen beta chain): located in, IDA (part of megakaryocyte; part of bone marrow) PMID:15914557
- Fgg (fibrinogen gamma chain): located in, IDA (part of megakaryocyte; part of bone marrow) PMID:15914557
- Fmn2 (formin 2): located in, IDA PMID:21983562; IEA
- Frmpd1 (FERM and PDZ domain containing 1): colocalizes with, IBA; IEA; ISO
- Gab1 (growth factor receptor bound protein 2-associated protein 1): is active in, IGI with Grb2 PMID:17881575
- Gad1 (glutamate decarboxylase 1): located in, IDA (part of neuron; part of brain) PMID:11064363
- Gpsm1 (G-protein signalling modulator 1 (AGS3-like, C. elegans)): colocalizes with, ISO | is active in, IBA
- Gpsm2 (G-protein signalling modulator 2 (AGS3-like, C. elegans)): colocalizes with, ISO | is active in, IBA | located in, ISS; IEA; ISO
- Grb2 (growth factor receptor bound protein 2): is active in, IGI with Egfr PMID:17881575
- Gys2 (glycogen synthase 2): located in, ISS; ISO
- Hip1r (huntingtin interacting protein 1 related): located in, IDA PMID:11564758
- Hmcn1 (hemicentin 1): located in, IDA (part of epithelial cell; part of eye) PMID:17015624; IEA
- Hmcn2 (hemicentin 2): located in, IDA (part of epithelial cell; part of eye) PMID:17015624; IEA
- Insc (INSC spindle orientation adaptor protein): colocalizes with, ISO | located in, IEA
- Iqgap1 (IQ motif containing GTPase activating protein 1): is active in, IBA | located in, IEA
- Itch (itchy, E3 ubiquitin protein ligase): located in, IDA (part of T cell) PMID:17137798
- Itpr2 (inositol 1,4,5-triphosphate receptor 2): located in, IDA PMID:9858485
- Kdf1 (keratinocyte differentiation factor 1): located in, IDA (part of keratinocyte) PMID:24075906
- Khdc3 (KH domain containing 3, subcortical maternal complex member): located in, IDA PMID:18057100; IDA PMID:18804437; IDA (part of animal zygote) PMID:19376971; IDA PMID:25208553; 2 more
- Marcks (myristoylated alanine rich protein kinase C substrate): located in, IDA (part of oocyte) PMID:15766745; IDA (part of animal zygote) PMID:15766745
- Mkln1 (muskelin 1, intracellular mediator containing kelch motifs): located in, IDA PMID:9724633; IEA
- Myh10 (myosin, heavy polypeptide 10, non-muscle): located in, IDA (part of skeletal muscle tissue) PMID:8482409; IDA (part of oocyte) PMID:9725909; IEA; ISO
- Myh9 (myosin, heavy polypeptide 9, non-muscle): located in, IDA (part of myoblast) PMID:16895968; IDA PMID:31118423; IDA (part of oocyte) PMID:9725909; IEA
- Ndfip1 (Nedd4 family interacting protein 1): located in, IDA (part of T cell) PMID:17137798
- Nlrp4f (NLR family, pyrin domain containing 4F): located in, IDA PMID:31575650
- Nlrp5 (NLR family, pyrin domain containing 5): is active in, IBA | located in, IDA PMID:18057100; IDA PMID:18804437; IDA (part of animal zygote) PMID:19376971; IDA PMID:25208553; 1 more
- Ooep (oocyte expressed protein): located in, IDA (part of animal zygote) PMID:18191828; IDA PMID:18804437; IDA (part of animal zygote) PMID:19376971; IDA PMID:25208553
- Or2c1 (olfactory receptor family 2 subfamily C member 1): located in, IDA (part of neuron; part of nasal cavity) PMID:16805845
- Pard3: is active in, IBA | located in, IDA (part of secondary oocyte) PMID:15766746; IEA
- Pard6a: is active in, IBA | located in, IDA PMID:15028215
- Pard6b: is active in, IBA | located in, IDA (part of early embryonic cell (metazoa); part of inner cell mass) PMID:15950600
- Pla2g4c (phospholipase A2, group IVC (cytosolic, calcium-independent)): located in, IDA (part of oocyte) PMID:15950603; IEA
- Pnma5 (paraneoplastic antigen family 5): is active in, IDA (part of oocyte) PMID:29228573
- Prkcz (protein kinase C, zeta): located in, IDA (part of early embryonic cell (metazoa); part of inner cell mass) PMID:15950600
- Prkd1 (protein kinase D1): located in, IDA (part of 4-8 cell stage embryo) PMID:10882525
- Psen1 (presenilin 1): located in, IDA PMID:11517342
- Septin2 (septin 2): colocalizes with, ISS | located in, TAS PMID:16371649; IEA
- Septin5 (septin 5): located in, IDA (part of neuron; part of cerebellar cortex) PMID:11064363
- Septin7 (septin 7): located in, IDA (part of neuron; part of brain) PMID:11064363
- Shroom2 (shroom family member 2): located in, IDA PMID:17666436
- Snap25 (synaptosomal-associated protein 25): located in, IDA (part of cerebral cortex neuron) PMID:23821748
- Spire1 (spire type actin nucleation factor 1): is active in, IBA | located in, IDA PMID:21983562
- Spire2 (spire type actin nucleation factor 2): is active in, IBA | located in, IDA PMID:21983562
- Stox1 (storkhead box 1): located in, IDA (existence overlaps inner ear development; part of auditory hair cell) PMID:25677106
- Tcl1: located in, IDA (part of early embryonic cell (metazoa); part of 2-cell stage embryo) PMID:12181493; IDA (part of early embryonic cell (metazoa); part of 4-8 cell stage embryo) PMID:12181493; IDA (part of egg cell) PMID:12181493
- Tle6 (transducin-like enhancer of split 6): located in, IDA PMID:18804437; IDA (part of animal zygote) PMID:19376971; IDA PMID:25208553
- Usp2 (ubiquitin specific peptidase 2): located in, IDA PMID:14686789
- Vmn2r1 (vomeronasal 2, receptor 1): located in, IDA (part of neuron; part of nasal cavity) PMID:16805845
- Wdpcp: colocalizes with, ISS
- Zhx3 (zinc fingers and homeoboxes 3): located in, ISO PMID:17056598

Genes annotated directly: located in, IEA (62):
- Arc (activity regulated cytoskeletal-associated protein)
- Arhgap19 (Rho GTPase activating protein 19)
- Arhgef7 (Rho guanine nucleotide exchange factor)
- Astn2 (astrotactin 2)
- Bfsp1 (beaded filament structural protein 1, in lens-CP94)
- Bfsp2 (beaded filament structural protein 2, phakinin)
- Bin2 (bridging integrator 2)
- Clic5 (chloride intracellular channel 5)
- Cobll1 (Cobl-like 1)
- Coro1a (coronin, actin binding protein 1A)
- Coro1c (coronin, actin binding protein 1C)
- Csnk1g2 (casein kinase 1, gamma 2)
- Cttnbp2 (cortactin binding protein 2)
- Dbn1 (drebrin 1)
- Dctn4 (dynactin 4)
- Dennd2b (DENN domain containing 2B)
- Dst (dystonin)
- Epn3 (epsin 3)
- Ezr (ezrin)
- Fer (FER tyrosine kinase)
- Fermt2 (fermitin family member 2)
- Fgf1 (fibroblast growth factor 1)
- Fignl2 (fidgetin-like 2)
- Flnb (filamin, beta)
- Fnbp1 (formin binding protein 1)
- Fnbp1l (formin binding protein 1-like)
- Fscn1 (fascin actin-bundling protein 1)
- Glrx3 (glutaredoxin 3)
- Grk4 (G protein-coupled receptor kinase 4)
- Hax1 (HCLS1 associated X-1)
- Ilk (integrin linked kinase)
- Kif21a (kinesin family member 21A)
- Lasp1 (LIM and SH3 protein 1)
- Mical3 (microtubule associated monooxygenase, calponin and LIM domain containing 3)
- Misp (mitotic spindle positioning)
- Mpp7 (membrane protein, palmitoylated 7 (MAGUK p55 subfamily member 7))
- Myl9 (myosin, light polypeptide 9, regulatory)
- Myo10 (myosin X)
- Myo1c (myosin IC)
- Myo1d (myosin ID)
- Myo7a (myosin VIIA)
- Nedd9
- Nrbp1 (nuclear receptor binding protein 1)
- Nsmf (NMDA receptor synaptonuclear signaling and neuronal migration factor)
- Pdzd4 (PDZ domain containing 4)
- Ptk2 (PTK2 protein tyrosine kinase 2)
- Pxn (paxillin)
- Rai14 (retinoic acid induced 14)
- Rasal3 (RAS protein activator like 3)
- Ric8a (RIC8 guanine nucleotide exchange factor A)
- Ric8b (RIC8 guanine nucleotide exchange factor B)
- Sapcd2 (suppressor APC domain containing 2)
- Slc38a8 (solute carrier family 38, member 8)
- Sprr4 (small proline-rich protein 4)
- Spta1 (spectrin alpha, erythrocytic 1)
- Sptan1 (spectrin alpha, non-erythrocytic 1)
- Sptb (spectrin beta, erythrocytic)
- Sptbn2 (spectrin beta, non-erythrocytic 2)
- Stil (Scl/Tal1 interrupting locus)
- Traf6 (TNF receptor-associated factor 6)
- Trak1 (trafficking protein, kinesin binding 1)
- Trip10 (thyroid hormone receptor interactor 10)

Genes annotated directly: located in, ISO; IEA (8):
- Cd302 (CD302 antigen)
- Clasp2 (CLIP associating protein 2)
- Cnksr1 (connector enhancer of kinase suppressor of Ras 1)
- Ctsz (cathepsin Z)
- Eno2 (enolase 2, gamma neuronal)
- Map2k1 (mitogen-activated protein kinase kinase 1)
- Stk39 (serine/threonine kinase 39)
- Traf2 (TNF receptor-associated factor 2)

Genes annotated directly: located in, ISS; IEA; ISO (12):
Melk, C2cd5, Anln, Myl12b, Ctnnb1, Gnai1, Epb41, Rhoa, Kank1, Myo9b, Akap13, Epb41l2

Genes annotated directly: is active in, IBA (13):
BC034090, Clip1, Clip2, Clip3, Clip4, Dync1h1, Ect2, Iqgap2, Iqgap3, Pard3b, Pard6g, Pfn4, Tbcb

Genes annotated directly: located in, IEA; ISO (18):
- Actr1a (ARP1 actin-related protein 1A, centractin alpha)
- Arf6 (ARF GTPase 6)
- Arfip2 (ARF interacting protein 2)
- Cep85 (centrosomal protein 85)
- Flna (filamin, alpha)
- Gipc1 (GIPC PDZ domain containing family, member 1)
- Grm7 (glutamate receptor, metabotropic 7)
- Kcnc3 (potassium voltage gated channel, Shaw-related subfamily, member 3)
- Nedd4
- Nucleolin (nucleolin multifunctional protein)
- Numa1 (nuclear mitotic apparatus protein 1)
- Pafah1b1 (platelet-activating factor acetylhydrolase, isoform 1b, subunit 1)
- Pfn1 (profilin 1)
- Phldb2 (pleckstrin homology like domain, family B, member 2)
- Ppfibp1 (PTPRF interacting protein, binding protein 1 (liprin beta 1))
- Ptk2b (PTK2 protein tyrosine kinase 2 beta)
- Rac1 (Rac family small GTPase 1)
- Ryr1 (ryanodine receptor 1, skeletal muscle)

Genes annotated directly: located in, ISO (21):
- Osr1 (odd-skipped related transcription factor 1)
- Anxa2 (annexin A2)
- Macf1 (microtubule-actin crosslinking factor 1)
- Spink5 (serine peptidase inhibitor, Kazal type 5)
- Itgb4 (integrin beta 4)
- Gck (glucokinase)
- Nlrp2 (NLR family, pyrin domain containing 2)
- Fgfr2 (fibroblast growth factor receptor 2)
- Bsn (bassoon)
- Clasp1 (CLIP associating protein 1)
- Daxx (Fas death domain-associated protein)
- Eno1 (enolase 1, alpha non-neuron)
- Tsc1 (TSC complex subunit 1)
- Apc (APC, WNT signaling pathway regulator)
- Drd4 (dopamine receptor D4)
- Map2k2 (mitogen-activated protein kinase kinase 2)
- Lamc2 (laminin, gamma 2)
- Ppfia1 (protein tyrosine phosphatase, receptor type, f polypeptide (PTPRF), interacting protein (liprin), alpha 1)
- Ccn2 (cellular communication network factor 2)
- Snca (synuclein, alpha)
- Hnrnpk (heterogeneous nuclear ribonucleoprotein K)

Further genes annotated to more specific terms (159):
Ctbp1, Myo1f, Myadm, Septin9, Flot2, Trpc4, Maea, Samd14, Cldn5, Osbpl8, Pde4dip, Cdh1, Kncn, Ctnnd1, Cdh2, Scnn1a, Stimate, Mapre1, Utrn, Ppfia3, Fabp2, Ctbp2, Tpm4, Flot1, Asph,
Exoc2, Dstn, Sptbn4, Rims1, Plekhh2, Tchp, Slc2a1, Actn2, Myrip, Shroom3, Exoc6b, Myo5b, Gmfg, Septin4, Mark2, Ank1, Llgl2, Myh2, Exoc8, Septin6, Mlph, Hcls1, Fabp1, Llgl1, Pclo,
Gypc, Pvalb, Rimbp2, Rab10, Myzap, Triobp, Washc1, Wasl, Arpc5l, Cotl1, Hfe, Prkcb, Pls1, Lancl2, Nos2, Mtss2, Phldb1, Tmc2, Calb2, Capzb, Exoc4, Actn1, Exoc1, Nr3c2, Hamp2,
Cib2, Shroom1, Actb, Gucy1b1, Tmem201, Slc4a1, Calb1, Septin8, Erc2, Myo1e, Rdx, Actn4, Stim1, Hip1, Sh3bp1, Fchsd1, Septin14, Septin10, Exoc3l4, Erc1, Capza1, Tmod1, Pick1, Sptbn5, Actn3,
Exoc3l2, Mpp1, Pdlim2, Eef1a1, Osbpl2, Tpm3, Cap1, Gsn, Sele, Pstpip1, Ppp1r9a, Dlg4, Capza3, Snx9, Inpp5d, Tnfaip2, Exoc5, Gmfb, Rapgef3, Stxbp1, Rtkn, Hamp, Dlc1, Iqsec2, Emd,
Grip1, Septin3, Myo1a, Piezo2, Arpc5, Ppp1r9b, Krt19, Shroom4, Septin11, Piezo1, Sptbn1, Cald1, Wdr1, Septin1, Vcl, Pkd2, C2cd2l, Exoc3, Rims2, Ocm, Dmtn, Nf2, Exoc6, Epb42, Capza2,
Ctnna2, Pjvk, Exoc3l, Rims3, Cfl1, Septin12, Trpv4, Exoc7, Med28

GO term: cell cortex
The region of a cell that lies just beneath the plasma membrane and often, but not always, contains a network of actin filaments and associated proteins.
Identifier: GO:0005938
Parent terms: is a cytoplasm; part of cell periphery
Child terms with annotated genes: exocyst (19); septin ring (13); cortical cytoskeleton (127); septin complex (13); cortical endoplasmic reticulum (7); cell cortex region (43)
